Organism: Homo sapiens
Source: Harmonizome dataset GO Biological Process Annotations
Set type: biological process
Association: gene-biological process associations from curated gene annotations
Measurement: association by literature curation

Genes (26):
ANXA3, CCL3, CHGA, CPLX2, HCK, KIT, KLRF2, LAT, LAT2, MILR1, MRGPRX2, MYO1F, PI4K2A, PIK3CD, PIK3CG, PLA2G3, RAB27A, RASGRP1, S100A13, STX11, STXBP2, STXBP3, UNC13D, VAMP2, VAMP7,
VAMP8

Gene list: leukocyte degranulation
The regulated exocytosis of secretory granules by a leukocyte. (Gene Ontology, GO_0043299)
Link: http://amigo.geneontology.org/amigo/term/GO:0043299
